Disease: nephrotic syndrome type 7
Species: Drosophila melanogaster
Database: Alliance of Genome Resources disease annotations
Description: A familial nephrotic syndrome characterized by onset in the first decade of life of progressive renal disease with proteinuria and membranoproliferative glomerulonephritis that has material basis in homozygous or compound heterozygous mutation in the DGKE gene on chromosome 17q22.
Identifier: DOID:0080388
Synonyms: Ig-mediated membranoproliferative glomerulonephritis; Ig-mediated MPGN; immunoglobulin-mediated membranoproliferative glomerulonephritis; immunoglobulin-mediated MPGN; nephrotic syndrome type 7, with membranoproliferative glomerulonephritis; NPHS7
Parent terms: is a autosomal recessive disease; is a familial nephrotic syndrome; is a membranoproliferative glomerulonephritis
Evidence codes: IEA electronic annotation

Associated genes (1):
- Dgkepsilon (Diacyl glycerol kinase epsilon): implicated via orthology, IEA based on DGKE (Hsa)
